Gene set: GOBP_REGULATION_OF_GLYCOGEN_BIOSYNTHETIC_PROCESS
Species: Mus musculus
Database: MSigDB 2026.2.Mm, GO biological process
Description: regulation of glycogen biosynthetic process
Exact source: GO:0005979

Members (37):
- Ppp1r3c (protein phosphatase 1, regulatory subunit 3C)
- Akt1 (Akt serine/threonine kinase 1)
- Ins2 (insulin II)
- Gsk3b (glycogen synthase kinase 3 beta)
- Irs2 (insulin receptor substrate 2)
- Ppp1cb (protein phosphatase 1 catalytic subunit beta)
- Pask (PAS domain containing serine/threonine kinase)
- Igf1 (insulin-like growth factor 1)
- Esrrb (estrogen related receptor, beta)
- Mir1a-1 (microRNA 1a-1)
- Inpp5k (inositol polyphosphate 5-phosphatase K)
- Cd36 (CD36 molecule)
- Ppp1r3f (protein phosphatase 1, regulatory subunit 3F)
- Ppp1r3e (protein phosphatase 1, regulatory subunit 3E)
- Khk (ketohexokinase)
- Enpp1 (ectonucleotide pyrophosphatase/phosphodiesterase 1)
- Prkag3 (protein kinase, AMP-activated, gamma 3 non-catalytic subunit)
- Pth (parathyroid hormone)
- Ppp1r3a (protein phosphatase 1, regulatory subunit 3A)
- Ppp1r3g (protein phosphatase 1, regulatory subunit 3G)
- Mir1a-2 (microRNA 1a-2)
- Insr (insulin receptor)
- Igf2 (insulin-like growth factor 2)
- C1qtnf2 (C1q and tumor necrosis factor related protein 2)
- Ins1 (insulin I)
- Gfpt1 (glutamine fructose-6-phosphate transaminase 1)
- Sorbs1 (sorbin and SH3 domain containing 1)
- Dyrk2 (dual-specificity tyrosine phosphorylation regulated kinase 2)
- Ppp1r3b (protein phosphatase 1, regulatory subunit 3B)
- Ppp1r3d (protein phosphatase 1, regulatory subunit 3D)
- Mtor (mechanistic target of rapamycin kinase)
- Gck (glucokinase)
- Ppp1ca (protein phosphatase 1 catalytic subunit alpha)
- Epm2aip1 (EPM2A interacting protein 1)
- Akt2 (Akt serine/threonine kinase 2)
- Grb10 (growth factor receptor bound protein 10)
- Irs1 (insulin receptor substrate 1)
